Transcription factor: TBX18 (T-box transcription factor 18)
Species: Homo sapiens
Database: ChEA3 tissue library, adipose
Content: genes co-expressed with the factor in samples of this tissue

Co-expressed genes (300):
PLPP3, LHX9, BEND6, PRKG1, TNFRSF19, PCDHGA11, ATP11C, TENT5A, KCNS2, ZZZ3, GPSM2, ZBTB38, LAMC1, STXBP5, DNAJC13, GLYATL2, FAM114A1, BNC2, SYT11, SOCS5, OSBPL3, SMIM14, DPY19L3, ATP8B2, PDE7B,
PDGFRA, CHML, SLC44A1, GTF3C4, DPYD, DYNC2H1, REV3L, RAB8B, OSR2, VGLL3, FBN1, GNB4, PRKD3, FKTN, KLF12, SEC31A, FNDC3A, HDLBP, LTBP1, LPAR1, UGDH, HYCC1, ADD3, PUS7L, ANKRD28,
PRKCA, CD109, SPCS3, EVC2, PTPRG, IFT80, ZSCAN23, STAG1, S1PR2, KLHL9, COL6A3, EXOC8, ZNF484, USP45, BBX, ERCC6L2, FKBP7, ZBTB41, MAN2A1, MSH6, NEK1, CHIC1, SEMA5A, TCP11L1, MINDY2,
RBFOX2, EIF2AK4, FAT4, RLIM, RIMKLBP2, CCDC74B, ADAMTSL1, KIAA1586, RASSF8, EVC, WEE1, DSE, KIFAP3, UST, MAP9, ZC3H12C, TRIM2, TBC1D19, TASOR2, SOCS6, TOGARAM1, LRCH2, ADAM10, PRKD1, SGTB,
SMAD5, RAB23, ARHGAP12, ZHX3, EID3, GMPS, HEATR1, HACD4, SMARCAD1, TWSG1, TCF12, LAMA2, OSTCP6, CLDN11, HTR7P1, FNDC3B, RBM12, ZNF516, GCNT1, NCOA3, APPL1, ATM, PIGCP1, CCDC80, CAMK2D,
PRRC1, TEX10, GIP, FSTL1, TMTC3, POGK, N4BP2, TRPM7, SGMS2, BACH1, ZNF623, ZNF286A, MTAP, PIBF1, ANKRD13C, ASAP3, HHIPL1, SPOCK3, ARHGAP5, TAF1B, DYNC1H1, PTGFR, SETX, NAV2, UTP23,
AK5, SPG11, TMOD3, TNKS, ITGA10, ZNF12, LINC02572, KITLG, DEFB125, SLC35F5, LMAN1, DCN, MIB1, FBXL4, SPART, PRDM5, PHETA2, RIF1, WASHC4, PPP2R3A, PRKDC, C6orf120, ZDBF2, NUDT11, EIF4B,
SH3RF1, C1R, RALGPS2, ZNF354C, RECK, KCTD9, PCDHGB4, ANKRD50, NIPAL2, YEATS2, IGFBP6, USP46, FOXL1, PKDREJ, PCNX4, KIDINS220, SPECC1L, TMEM263, PDS5A, ZNF81, ZNF197, SLC13A3, UTP20, USP53, ZNF699,
WDFY1, NT5E, PAQR3, FKBP9, LRIG3, TPST1, ZNF805, SCRN1, ZBED6, CAND1, IFIT5, EXOC4, SLC9D1, TRPC1, EFCAB7, BCAT1, DST, CHM, RP11-674I16.2, CPA6, SACS, AXL, MOB1A, PAMR1, FN1,
ANKIB1, TAF2, NEK10, CAMSAP2, ATL3, ZCCHC7, ANGPTL1, UBE3A, PLEKHA5, TMEM65, BRCA2, PHF20, NFE2L2, DNM1P47, VIRMA, FBXO30, KDM5A, NIPAL3, BIRC6, SLC4A7, ASZ1, OTULIN, RP11-526D8.11, RP11-259P15.4, ZDHHC20,
EPG5, IKZF2, MTCL1, HAUS6, PSD3, SKIC3, SNTB2, TRNP1, PCGF5, CHEK1, RPL7AP28, PWWP2A, NCAM2, ZC3HAV1L, NOTCH2, ELP2, DNMBP, EDEM3, GPR161, MYOF, FAP, ZBTB24, AFF4, SOCS4, AHNAK2,
TRAM2, ETAA1, TPP2, SCN8A, DOCK1, PCDHGB5, TXNDC15, SPTY2D1, CLIC4, SHC3, KDM5B, BARD1, ZMYM1, C8orf88, CDC27, SLC7A11, NUFIP2, ZNF451, ARL5B, UHRF2, OLFML3, TUT7, SH3PXD2B, NF1, SNAI2
